Organism: Drosophila melanogaster
Source: FlyBase phenotype annotations (phenotypic class, or the anatomical structure affected)

Genes whose perturbation gives this phenotype (81):
- rt (rotated abdomen): rt<2> PMID:8650217; rt<P> PMID:8650217
- dsx (doublesex): dsx<1> (female) PMID:11117736
- sgg (shaggy): sgg<32> (somatic clone) PMID:12015301
- msps (mini spindles): msps<MJ208> PMID:11433295
- ple (pale): ple<unspecified> (somatic clone) PMID:10607562
- Snr1 (Snf5-related 1): Snr1<R3> (somatic clone) PMID:12645932
- hpo (hippo): hpo<42-47> (somatic clone) PMID:12941273
- Scm (Sex comb on midleg): Scm<82-01> (somatic clone) PMID:25772304
- tfd: tfd<1>
- Cma (Comma): Cma<1>
- tup (tailup): tup<unspecified> (somatic clone) PMID:17409113; tup<2> (somatic clone) PMID:17409113; tup<isl-1> (somatic clone) PMID:17409113; 1 more
- Hr38 (Hormone receptor-like in 38): Hr38<43> PMID:9649534; Hr38<02306> PMID:9649534; Hr38<02306>; 1 more
- sca (scabrous): sca<BP2> PMID:11784069
- rk (rickets): rk<4> PMID:12151362
- Ssdp (Sequence-specific single-stranded DNA-binding protein): Ssdp<neo48> (somatic clone) PMID:17409113
- hh (hedgehog): hh<ts2> (dorsal, conditional ts) PMID:10331974
- smo (smoothened): smo<3> (somatic clone) PMID:10476966
- par (paralog): par<X1122> (maternal effect, heat sensitive) PMID:6809528
- e (ebony): e<1> PMID:11934851; e<AFA> PMID:9852943; e<AFA> PMID:12900414
- rets (retiarius): rets<1>
- db (dark body): db<1>
- Abd-B (Abdominal B): Abd-B<Sab-1> (male) PMID:11117736; Abd-B<Mcp-1> (male) PMID:11117736
- ppan (peter pan): ppan<j6B6> (somatic clone) PMID:10359593
- bi (bifid): bi<omb-282> (male) PMID:11117736; bi<omb-3198> (somatic clone, cell autonomous) PMID:12015301
- PolG1 (DNA polymerase gamma subunit 1): PolG1<γ125.hs> PMID:11016831
- CG11444 (uncharacterized protein): CG11444<BG01894> PMID:24931409
- qm (quemao): qm<15.1> PMID:9611212
- en (engrailed): en<79.Δ1.5.Tag:HA> PMID:30662949
- Khc (Kinesin heavy chain): Khc<20> (somatic clone) PMID:10749933; Khc<27> (somatic clone) PMID:10749933
- pygo (pygopus): pygo<EP1076> PMID:12015286
- Cyp301a1 (Cytochrome P450 301a1): Cyp301a1<f02301> PMID:22574182
- fj (four-jointed): fj<d1> (cell non-autonomous, somatic clone) PMID:12176328
- Catsup (Catecholamines up): Catsup<11> PMID:8683095; Catsup<11> PMID:10471719
- bowl (brother of odd with entrails limited): bowl<1> (somatic clone) PMID:14597202
- bab2 (bric a brac 2): bab2<ftz-f1-66.3> (male) PMID:11117736
- Dll (Distal-less): Dll<17> (somatic clone) PMID:10476966
- t (tan): t<5> PMID:18329365; t<5> PMID:19900891
- flw (flapwing): flw<1>
- pAbp (poly(A) binding protein): Pab<1>
- y (yellow): y<hd7> PMID:16052739; y<YTD1-l5> PMID:10382073; y<+mws1> PMID:9178008; 253 more
- Su(var)3-7 (Suppressor of variegation 3-7): Su(var)3-7<9> PMID:12136016
- drw (droopy wings): drw<1>
- betaTub60D (beta-Tubulin at 60D): βTub60D<Pin-B>
- btd (buttonhead): btd<XG> (somatic clone) PMID:27578786
- Ctr1B (Copper transporter 1B): Ctr1B<3-4> (conditional) PMID:12966081
- b (black): Adc<b-1>; Adc<unspecified> PMID:10080891; Adc<unspecified>
- qs (quicksilver): qs<2> (male) PMID:2116788
- flp: flp<1>
- crc (cryptocephal): crc<1> PMID:10924469
- Myb (Myb oncogene-like): Myb<1> PMID:8943042; Myb<1> PMID:11807028; Myb<1> PMID:12834870; 1 more
- ds (dachsous): ds<UAO71> (cell non-autonomous, somatic clone) PMID:12176328; ds<UAO71> PMID:12176328
- Lam (Lamin): Lam<14> (pharate adult stage) PMID:15996653
- dsh (dishevelled): dsh<3> PMID:9056781
- br (broad): br<BRcore.TNT.Q1.Z1.hs> (heat sensitive) PMID:11959833
- wac (wee Augmin): wac<Δ12> PMID:19289792
- slmb (supernumerary limbs): slmb<P245> (dorsal, somatic clone) PMID:10781936
- Egfr (Epidermal growth factor receptor): Egfr<f7> PMID:28306127; Egfr<top-CA> PMID:28306127
- CtBP (C-terminal Binding Protein): CtBP<87De-10> (somatic clone - Minute background) PMID:20730908
- Nop60B (Nucleolar protein at 60B): Nop60B<1> PMID:10087258
- pdm3 (pou domain motif 3): pdm3<f00828> PMID:18614681
- Burs (Bursicon): Burs<Z5569> PMID:15242619; Burs<Z2803> PMID:15242619; Burs<Z4410> PMID:15242619; 2 more
- l(3)86Fa (lethal (3) 86Fa): l(3)86Fa<2> PMID:6800878; l(3)86Fa<1> PMID:6800878
- polo (polo): polo<DD4> PMID:8913753
- arm (armadillo): arm<2> (somatic clone) PMID:12015301
- Axn (Axin): Axn<h> (ectopic, somatic clone) PMID:12403704
- Mer (Merlin): Mer<3> (ventral) PMID:10683183; Mer<3> PMID:9647651; Mer<3> (posterior) PMID:10683183
- asp (abnormal spindle): asp<1> PMID:2511071
- vn (vein): vn<ddd-3> (dorsal) PMID:10331974
- Grip75 (Grip75): Grip75<175> PMID:16476773
- Kr (Kruppel): Kr<If-1> (ectopic) PMID:1634999
- prod (proliferation disrupter): prod<k08810> (somatic clone) PMID:9009204
- Ddc (Dopa decarboxylase): Ddc<unspecified> (somatic clone) PMID:15998724; Ddc<unspecified> (somatic clone) PMID:10607562; Ddc<DE1> PMID:3106149; 1 more
- tai (taiman): tai<BG01746> PMID:24931409
- D (Dichaete): D<87> (somatic clone) PMID:10625538
- mys (myospheroid): mys<11> (somatic clone) PMID:2340808
- ft (fat): ft<15> (cell non-autonomous, somatic clone) PMID:12176328
- Tfb1 (Transcription factor B1): Tfb1<06949> (conditional) PMID:12509240
- e(y)6 (enhancer of yellow 6): e(y)6<3> PMID:2558282; e(y)6<1> PMID:2558282; e(y)6<2> PMID:2558282
- corto (corto): corto<420> PMID:9463384
- Vha100-2 (Vacuolar H[+] ATPase 100kD subunit 2): Vha100-2<D2> (somatic clone) PMID:32754202
- Hr3 (Hormone receptor 3): Hr3<22-35> (somatic clone) PMID:10419696; Hr3<R107G> (somatic clone) PMID:10419696

Phenotype: adult cuticle
Cuticle of the adult.
Identifier: FBbt:00004992
Parent terms: is a cuticle; part of adult integumentary system
